# Leukemia_Rigolin10_82genes

Organism: Homo sapiens
Source: GeneSigDB
Tissue: Leukemia
Study organism: Human
Platform: Agilent_HumanGenome
Source paper: PMID 20166207, Table61

Table 6. List of Some Genes That Are Expressed Differentially Between Circulating Endothelial Cells From Patients With Chronic Lymphocytic Leukemia and From Normal Controls

Genes (73):
- ACKR4 (atypical chemokine receptor 4)
- ACTN1 (actinin alpha 1)
- ACTN2 (actinin alpha 2)
- ADAM10 (ADAM metallopeptidase domain 10)
- ANGPT1 (angiopoietin 1)
- APAF1 (apoptotic peptidase activating factor 1)
- ARID1B (AT-rich interaction domain 1B)
- ATF1 (activating transcription factor 1)
- BCL2 (BCL2 apoptosis regulator)
- CASP10 (caspase 10)
- CCL2 (C-C motif chemokine ligand 2)
- CCL27 (C-C motif chemokine ligand 27)
- CCR1 (C-C motif chemokine receptor 1)
- CCR2 (C-C motif chemokine receptor 2)
- CCR5 (C-C motif chemokine receptor 5)
- COL19A1 (collagen type XIX alpha 1 chain)
- COL9A2 (collagen type IX alpha 2 chain)
- COL9A3 (collagen type IX alpha 3 chain)
- CSNK1A1 (casein kinase 1 alpha 1)
- CTBP2 (C-terminal binding protein 2)
- CX3CR1 (C-X3-C motif chemokine receptor 1)
- DACT1 (dishevelled binding antagonist of beta catenin 1)
- EDN1 (endothelin 1)
- EPAS1 (endothelial PAS domain protein 1)
- FAS (Fas cell surface death receptor)
- FGF2 (fibroblast growth factor 2)
- FGFR4 (fibroblast growth factor receptor 4)
- FLT1 (fms related receptor tyrosine kinase 1)
- FRZB (frizzled related protein)
- FZD2 (frizzled class receptor 2)
- GSK3B (glycogen synthase kinase 3 beta)
- HELLS (helicase, lymphoid specific)
- HOXB7 (homeobox B7)
- IL12A (interleukin 12A)
- IL13RA1 (interleukin 13 receptor subunit alpha 1)
- IL15 (interleukin 15)
- IL4 (interleukin 4)
- IL6R (interleukin 6 receptor)
- IL7 (interleukin 7)
- ITGA4 (integrin subunit alpha 4)
- ITGA5 (integrin subunit alpha 5)
- ITGA6 (integrin subunit alpha 6)
- ITGAV (integrin subunit alpha V)
- JAG1 (jagged canonical Notch ligand 1)
- LAMA5 (laminin subunit alpha 5)
- LAMC3 (laminin subunit gamma 3)
- LRP5L (LDL receptor related protein 5 like (pseudogene))
- MCL1 (MCL1 apoptosis regulator, BCL2 family member)
- NOTCH2 (notch receptor 2)
- NOTCH4 (notch receptor 4)
- NUMB (NUMB endocytic adaptor protein)
- PPARD (peroxisome proliferator activated receptor delta)
- PSEN1 (presenilin 1)
- PXN (paxillin)
- RELB (RELB proto-oncogene, NF-kB subunit)
- SMAD1 (SMAD family member 1)
- SMAD3 (SMAD family member 3)
- SMARCB1 (SWI/SNF related BAF chromatin remodeling complex subunit B1)
- SMARCD2 (SWI/SNF related BAF chromatin remodeling complex subunit D2)
- SMARCD3 (SWI/SNF related BAF chromatin remodeling complex subunit D3)
- TGFB1 (transforming growth factor beta 1)
- TGFB1I1 (transforming growth factor beta 1 induced transcript 1)
- TLE1 (TLE family member 1, transcriptional corepressor)
- TLE2 (TLE family member 2, transcriptional corepressor)
- TLE5 (TLE family member 5, transcriptional modulator)
- TNFRSF1A (TNF receptor superfamily member 1A)
- TNFSF10 (TNF superfamily member 10)
- VCL (vinculin)
- VEGFB (vascular endothelial growth factor B)
- WNT1 (Wnt family member 1)
- WNT10A (Wnt family member 10A)
- WNT16 (Wnt family member 16)
- WNT3 (Wnt family member 3)
